Organism: Mus musculus
Source: Mouse Genome Informatics, Mammalian Phenotype annotations of single-gene genotypes

Genes whose perturbation gives this phenotype (2):
- Prdx1 (peroxiredoxin 1): Prdx1<tm1Rave>/Prdx1<tm1Rave> PMID:12891360
- Uros (uroporphyrinogen III synthase): Uros<tm2Rjde>/Uros<tm3Rjde> PMID:16532394

Phenotype: decreased circulating haptoglobin level
decreased amount in the blood of any of haptoglobin, a protein that binds free hemoglobin (Hb) released from erythrocytes with high affinity and thereby inhibits its oxidative activity
Identifier: MP:0012664
Parent terms: is a decreased haptoglobin level; is a decreased circulating protein level
